Compound: ouabain
Species: Homo sapiens
Database: DSigDB
Evidence: text mining of abstracts

Genes named with it (40):
- SCD (stearoyl-CoA desaturase): PMID 20130849, 22140038, 22842068, 24932585, 19897708
- BDNF-AS (BDNF antisense RNA): PMID 19954800, 22006678, 24431454, 24431454, 23774137
- EPHB2 (EPH receptor B2): PMID 20461527, 23387889, 20083196, 23203972, 24703895, 20237148
- TLX2 (T cell leukemia homeobox 2): PMID 20710119, 20173044, 21048395, 20012436, 20435043
- AURKB (aurora kinase B): PMID 21314610, 20010435, 19834983, 19834983, 21189264, 20335388
- EGF (epidermal growth factor): PMID 24500447, 20580701, 22289219, 20447429, 21200378, 20499167
- PCNA (proliferating cell nuclear antigen): PMID 24890163, 22241736, 20460749, 20450619, 21215801
- CASP3 (caspase 3): PMID 22249286, 20661774, 21887327, 21887327, 22388074, 23858296
- LDHA (lactate dehydrogenase A): PMID 21584679, 20131034, 24573577, 23086991, 20617692, 20961399
- ATP1A1 (ATPase Na+/K+ transporting subunit alpha 1): PMID 20826726, 20826726, 22683378, 19834983, 19834983, 22252717
- ITPR3 (inositol 1,4,5-trisphosphate receptor type 3): PMID 21424905, 22140038, 23744887, 21930298, 23398808
- DDR2 (discoidin domain receptor tyrosine kinase 2): PMID 19834983, 20534449, 21132126, 22170715, 21713738, 21555512
- SLC25A20 (solute carrier family 25 member 20): PMID 23713348, 20394294, 22879384, 21741086, 20140806, 24772963
- SLC24A3 (solute carrier family 24 member 3): PMID 19059659, 24305821, 23953257, 20226856, 24380729, 23297310
- EDN1 (endothelin 1): PMID 22241736, 22521291, 22895622, 22895622, 23203972, 23615157
- BCL2 (BCL2 apoptosis regulator): PMID 22927545, 24231508, 23174563, 24099795, 20435043, 24630927
- NR3C2 (nuclear receptor subfamily 3 group C member 2): PMID 20511409, 23207724, 21672582, 21672582, 21298576, 24742639
- EGFR (epidermal growth factor receptor): PMID 20580701, 24140471, 21905705, 22311908, 21200378, 21697238
- CDT1 (chromatin licensing and DNA replication factor 1): PMID 21103977, 21103977, 24872678, 24872678, 23138378, 21849517
- RHO (rhodopsin): PMID 20105455, 23575850, 22231802, 22483278, 20499167
- DECR1 (2,4-dienoyl-CoA reductase 1): PMID 22354969, 20519374, 22058154, 24380729, 22351078, 22982780
- KNG1 (kininogen 1): PMID 24106671, 21076023, 21772669, 23398808, 19954757
- RYR1 (ryanodine receptor 1): PMID 22509897, 22509897, 20080988, 20080988, 22009705, 21151160
- SLC7A1 (solute carrier family 7 member 1): PMID 20627318, 20153819, 24959861, 23297309, 24081560, 22459096
- CAV3 (caveolin 3): PMID 21135099, 22579740, 21905705, 21697238, 20451529
- AGT (angiotensinogen): PMID 21814209, 23986517, 21298576, 22058154, 24742639, 20226856
- MUC7 (mucin 7, secreted): PMID 21516720, 20122893, 22860401, 21334305, 24794730
- PRRT2 (proline rich transmembrane protein 2): PMID 20087845, 20800063, 23086991, 20637778, 21073417, 20499167
- INS (insulin): PMID 20655424, 22797923, 20162507, 19856254, 23343451, 24565843
- OPTN (optineurin): PMID 23618866, 23222953, 21905705, 24347921, 24713147
- ADRA1A (adrenoceptor alpha 1A): PMID 20179187, 19949978, 20548052, 20388710, 20206126, 20087845
- ABCA1 (ATP binding cassette subfamily A member 1): PMID 22521291, 19815690, 19815690, 23677981, 20499167, 22845468
- ATP8A2 (ATPase phospholipid transporting 8A2): PMID 20936682, 20177668, 21553257, 21976511, 22049208, 22420546
- ACE (angiotensin I converting enzyme): PMID 24403656, 21372591, 23009306, 21956536, 21824999
- ROS1 (ROS proto-oncogene 1, receptor tyrosine kinase): PMID 23874694, 23153195, 24305821, 21273786, 24380729, 19874809
- TNF (tumor necrosis factor): PMID 23575850, 23575850, 24970122, 23774137, 21076398
- ATP1A2 (ATPase Na+/K+ transporting subunit alpha 2): PMID 25064126, 19822191, 23926257, 21076398, 24704353
- MAPK3 (mitogen-activated protein kinase 3): PMID 20010435, 22143774, 23643758, 22031604, 20534449, 21660962
- SLC8A1 (solute carrier family 8 member A1): PMID 22183064, 22879384, 22879384, 20173044, 21048395, 22842068
- ATP1B1 (ATPase Na+/K+ transporting subunit beta 1): PMID 20936682, 19878449, 22260788, 22260788, 23784064, 21306738
